# BRAZILIN

Organism: Homo sapiens
Source: Probes & Drugs

Targets (14):
- RORC (RAR related orphan receptor C): biochemical pActivity 5.7
- MAZF: biochemical pActivity 5.4
- KMT2A (lysine methyltransferase 2A): biochemical pActivity 4.5
- THRB (thyroid hormone receptor beta): biochemical pActivity 4.57
- ALOX15 (arachidonate 15-lipoxygenase): biochemical pActivity 5.6
- HPGD (15-hydroxyprostaglandin dehydrogenase): biochemical pActivity 5.5
- ALDH1A1 (aldehyde dehydrogenase 1 family member A1): biochemical pActivity 4.55
- MEN1 (menin 1): biochemical pActivity 4.5
- HSD17B10 (hydroxysteroid 17-beta dehydrogenase 10): biochemical pActivity 4.9
- CYP3A4 (cytochrome P450 family 3 subfamily A member 4): biochemical pActivity 4.5
- KDM4E (lysine demethylase 4E): biochemical pActivity 4.85
- FBXO3 (F-box protein 3): biochemical pActivity 4.75
- MAPT (microtubule associated protein tau): biochemical pActivity 4.45
- MAPK1 (mitogen-activated protein kinase 1): biochemical pActivity 4.78
